Pathway: EGF receptor signaling pathway
Species: Rattus norvegicus
Database: PANTHER Pathway, Enrichment Map gene sets
Identifier: P00018
Note: members projected from human orthologs

Genes (81):
- Akt1 (AKT serine/threonine kinase 1)
- Akt2 (AKT serine/threonine kinase 2)
- Akt3 (AKT serine/threonine kinase 3)
- Araf (A-Raf proto-oncogene, serine/threonine kinase)
- Braf (B-Raf proto-oncogene, serine/threonine kinase)
- Dab2ip (DAB2 interacting protein)
- Egfr (epidermal growth factor receptor)
- Erbb2 (erb-b2 receptor tyrosine kinase 2)
- Erbb3 (erb-b2 receptor tyrosine kinase 3)
- Erbb4 (erb-b2 receptor tyrosine kinase 4)
- Gab1 (GRB2-associated binding protein 1)
- Gab2 (GRB2-associated binding protein 2)
- Grap (GRB2-related adaptor protein)
- Hras (HRas proto-oncogene, GTPase)
- Map2k1 (mitogen activated protein kinase kinase 1)
- Map2k2 (mitogen activated protein kinase kinase 2)
- Map2k3 (mitogen activated protein kinase kinase 3)
- Map2k4 (mitogen activated protein kinase kinase 4)
- Map2k6 (mitogen-activated protein kinase kinase 6)
- Map2k7 (mitogen activated protein kinase kinase 7)
- Map3k2 (mitogen activated protein kinase kinase kinase 2)
- Map3k3 (mitogen activated protein kinase kinase kinase 3)
- Map3k4 (mitogen activated protein kinase kinase kinase 4)
- Mapk1 (mitogen activated protein kinase 1)
- Mapk10 (mitogen activated protein kinase 10)
- Mapk11 (mitogen-activated protein kinase 11)
- Mapk12 (mitogen-activated protein kinase 12)
- Mapk13 (mitogen activated protein kinase 13)
- Mapk14 (mitogen activated protein kinase 14)
- Mapk3 (mitogen activated protein kinase 3)
- Mapk8 (mitogen-activated protein kinase 8)
- Mapk9 (mitogen-activated protein kinase 9)
- Mras (muscle RAS oncogene homolog)
- Nf1 (neurofibromin 1)
- Nras (NRAS proto-oncogene, GTPase)
- Pebp1 (phosphatidylethanolamine binding protein 1)
- Pebp4 (phosphatidylethanolamine binding protein 4)
- Phldb2 (pleckstrin homology-like domain, family B, member 2)
- Pik3c2a (phosphatidylinositol-4-phosphate 3-kinase, catalytic subunit type 2 alpha)
- Pik3c2b (phosphatidylinositol-4-phosphate 3-kinase, catalytic subunit type 2 beta)
- Pik3c3 (phosphatidylinositol 3-kinase, catalytic subunit type 3)
- Pik3cb (phosphatidylinositol-4,5-bisphosphate 3-kinase, catalytic subunit beta)
- Pik3cd (phosphatidylinositol-4,5-bisphosphate 3-kinase, catalytic subunit delta)
- Pik3cg (phosphatidylinositol-4,5-bisphosphate 3-kinase, catalytic subunit gamma)
- Pik3r5 (phosphoinositide-3-kinase, regulatory subunit 5)
- Plcg1 (phospholipase C, gamma 1)
- Plcg2 (phospholipase C, gamma 2)
- Prkca (protein kinase C, alpha)
- Prkcb (protein kinase C, beta)
- Prkcd (protein kinase C, delta)
- Prkce (protein kinase C, epsilon)
- Prkcg (protein kinase C, gamma)
- Prkch (protein kinase C, eta)
- Prkci (protein kinase C, iota)
- Prkcq (protein kinase C, theta)
- Prkcz (protein kinase C, zeta)
- Prkd1 (protein kinase D1)
- Prkd2 (protein kinase D2)
- Prkd3 (protein kinase D3)
- Rac1 (Rac family small GTPase 1)
- Rac2 (Rac family small GTPase 2)
- Raf1 (Raf-1 proto-oncogene, serine/threonine kinase)
- Rasa1 (RAS p21 protein activator 1)
- Rasa2 (RAS p21 protein activator 2)
- Rasal2 (RAS protein activator like 2)
- Rras (RAS related)
- Rras2 (RAS related 2)
- Shc1 (SHC adaptor protein 1)
- Shc2 (SHC adaptor protein 2)
- Shc3 (SHC adaptor protein 3)
- Sos1 (SOS Ras/Rac guanine nucleotide exchange factor 1)
- Spry1 (sprouty RTK signaling antagonist 1)
- Spry2 (sprouty RTK signaling antagonist 2)
- Spry4 (sprouty RTK signaling antagonist 4)
- Stat1 (signal transducer and activator of transcription 1)
- Stat2 (signal transducer and activator of transcription 2)
- Stat3 (signal transducer and activator of transcription 3)
- Stat4 (signal transducer and activator of transcription 4)
- Stat5a (signal transducer and activator of transcription 5A)
- Stat5b (signal transducer and activator of transcription 5B)
- Stat6 (signal transducer and activator of transcription 6)
